Organism: Homo sapiens
Source: ChEA3 tissue library, upper GI
Content: genes co-expressed with the factor in samples of this tissue

Co-expressed genes (300):
LINC01556, TKTL1, TERF1P1, ZNF602P, RP11-119H12.4, LPA, HMGN1P15, RP11-713H12.1, TBX22, EEF1B2P8, PTP4A2P2, VN1R85P, CROCCP5, GCNT1P1, AP000797.1, EIF4A2P2, RP11-235E17.5, PCDHA9, RP11-1060J15.3, ENO1P1, RP11-38C17.1, AC254944.1, AC017079.4, P2RY10, CCDC15,
CCDC92, CCDC59, RP11-396M11.1, AKNAD1, ITGAE, CTC-493P15.2, AC113404.1, AC006026.1, ST6GALNAC5, PRSS48, SHLD3, ANKRD2, SARS2, SLC35E2A, BIRC2, ASTE1, UPF3B, EML5, RP11-326A19.5, ZNF423, RPL18P10, RPS7P10, CLDN6, NIT1, ATP8A2P3,
EXOSC8, ERCC8, MTF1, EAPP, AFG1L, RP11-618I10.1, TSG101, STIMATE-MUSTN1, TEDC2, RPL12P13, H2BC19P, MRFAP1L1, CNTD1, TMEM270, CETN2, HPDL, MNAT1, RP13-580B18.1, LENG1, FAM229A, RNF25, ZNF821, FAAP20, LURAP1L, ZNF362,
C5, RTN4IP1, RAB6C, EEF1B2P7, E2F8, EIF4E3, GLRA1, PRMT7, ELP5, GLYATL2, RP11-467I20.3, KYAT1, MOGAT1, PRKAR2B, KRT10-AS1, CENPP, ZNF620, RPS27AP1, ADAM11, PIGW, COLEC11, RFX4, RASA4B, EEFSEC, GLI3,
ATXN7L2, MTX3, SNX2, AMDHD1, OR2A7, RPL36P16, RPL37P6, INSL4, NUDCD2, ZWINT, ABITRAM, BRD7P2, EFNA4, TOX, LRRC75B, MTERF2, SALL4, FAS, GRM7, PABPC4L, RPL23AP19, POLR2F, PEG10, TYMS, GID4,
SAP18, CORO7, EEF1A1P22, PARP16, AC093166.1, PDS5B, GNAL, ATG16L2, FLRT1, FOXL1, CCDC34, TERB2, TM4SF18, H4C12, ZNF702P, RPL10AP6, SNRNP25, TCF15, SLBP, AP2S1, CTBS, MAGOHB, RPL13AP3, KIF15, AMT,
RP11-10F11.4, PGP, SUGP2, RPL32, CHCHD3, PRRG1, RBBP6, SNTG1, ARMCX2, LUC7L2, VPS29, KIF24, CHN2, AC104306.1, KLHL24, RP11-244H3.4, FANCB, SMARCD3, ZNF19, BRAP, PLEKHG4, GAR1, RP11-927P21.5, TRAPPC3, RP11-20O24.4,
RNF175, ATP5F1EP2, KIRREL3, FASTKD1, AC073072.1, GAPDHP64, ARGFX, PPAN, CCDC102A, MEGF9, GEMIN5, ACRV1, SLC66A2, NT5DC4, RIPK2, NBPF1, SELENOH, GPR137B, DPY19L2P3, PRR3, RPL37, UBE2T, APAF1, PIGO, FGFR1,
RP11-2H8.4, CENPU, HAS2, RP11-36C20.1, MCEE, KHDC1L, NKAPD1, NDST4, CATSPERQ, AL132640.1, TEAD3, RP11-118H4.1, TRIM59, NAPEPLD, SMIM7, P3H4, SLC4A5, RP11-432B6.3, SLC9B2, SLC13A3, ARNT, EIF5AP2, RIMKLB, DUT, CYP27A1,
OR6M1, UBE2E3, TMTC2, PRPF31, C22orf31, GOSR2, EIF5AL1, SLC30A2, MTND2P12, RP4-800G7.1, RP11-364B14.3, DPY19L1, ITGA2B, TRERF1, AC090602.2, RPSAP19, TMEM64, FAM161B, TMEM239, EMSY, RP6-159A1.2, ZBTB22, GRIN3B, CACNA1G, NAP1L2,
CHST14, RPS27A, RPS27P27, SLC39A6, ANKRD26P3, TCEAL8, UBA52P8, CCDC8, SEM1, MXD3, RPL15, BGLAP, AHSA2P, RSPO1, TULP3, TIMM21, RP11-567M21.3, TBC1D5, AFAP1L1, HELLS, PCTP, ELOBP2, PAPSS2, TRA2A, MRPL57,
RPLP1, FANCD2OS, POLRMT, ARMCX1, MIF4GD, RP3-399J4.2, DACH2, RP11-256K7.1, NAGPA, ATAT1, AMD1P4, PRDM14, FAM9C, RPS24, CNOT3, RPS15A, S100A13, CUEDC2, EP400P1, PAFAH2, TRMT112, ZNF114, RPL10, SPIRE2, EDEM2

Transcription factor: ZNF143 (zinc finger protein 143)
